PMC10273900-pat-0090-0166-s01.pdf-1-DDR2 DDR2
Homo sapiens, Enrichr library Rummagene kinases

Study: PMC10273900
Set type: gene sets mined from supplementary tables of open-access papers
Resource: https://rummagene.com/

Genes (10):
- BRAF (B-Raf proto-oncogene, serine/threonine kinase)
- DDR2 (discoidin domain receptor tyrosine kinase 2)
- FBXW7 (F-box and WD repeat domain containing 7)
- FGFR2 (fibroblast growth factor receptor 2)
- KRAS (KRas proto-oncogene, GTPase)
- MET (MET proto-oncogene, receptor tyrosine kinase)
- PIK3CA (phosphatidylinositol-4,5-bisphosphate 3-kinase catalytic subunit alpha)
- SMAD4 (SMAD family member 4)
- STK11 (serine/threonine kinase 11)
- TP53 (tumor protein p53)
